Organism: Homo sapiens
Source: Harmonizome dataset GO Biological Process Annotations 2025
Set type: biological process
Association: gene-biological process associations from curated gene annotations
Measurement: association by literature curation

Genes (44):
IL34, IL12B, HAX1, TESC, LEF1, HCLS1, ID2, RIPK1, OCSTAMP, ZFP36L1, IL17F, HSF1, TNF, NEDD9, IFNG, POU4F1, POU4F2, FES, RPTOR, CD74, CASP8, PPP3CA, RUNX1, TMEM64, CALCA,
LIF, IL23A, ACIN1, PF4, TNFRSF11A, EVI2B, CCR1, TNFSF11, HLA-DRB1, EEIG1, IL23R, DCSTAMP, CD4, CTNNBIP1, TM4SF19, FADD, PRKCA, CSF1, TRAF6

Gene list: positive regulation of myeloid leukocyte differentiation
Any process that activates or increases the frequency, rate, or extent of myeloid leukocyte differentiation. (Gene Ontology, GO_0002763)
Link: http://amigo.geneontology.org/amigo/term/GO:0002763
